Organism: Homo sapiens
Source: CellMarker 2.0
Tissue: Blood vessel
Condition: normal

Marker genes (3):
- IL10 (interleukin 10): experiment (PMID 32678909)
- IL1R2 (interleukin 1 receptor type 2): experiment (PMID 32678909)
- EGR2 (early growth response 2): experiment (PMID 32678909)

Cell type: M2 macrophage, Blood vessel
Cell Ontology: CL:0000890
Papers: Single-cell RNA sequencing reveals the cellular heterogeneity of aneurysmal infrarenal abdominal aorta. Cardiovascular research 2020 (PMID 32678909)
